Organism: Mus musculus
Source: miEAA, GO Annotations indirect mature

microRNAs (149):
mmu-let-7b-5p, mmu-let-7d-5p, mmu-miR-106a-5p, mmu-miR-10a-5p, mmu-miR-10b-5p, mmu-miR-1187, mmu-miR-1195, mmu-miR-1198-5p, mmu-miR-1199-5p, mmu-miR-124-3p, mmu-miR-129-5p, mmu-miR-1306-5p, mmu-miR-132-3p, mmu-miR-135a-5p, mmu-miR-136-5p, mmu-miR-139-5p, mmu-miR-141-3p, mmu-miR-146a-5p, mmu-miR-148a-3p, mmu-miR-148b-3p, mmu-miR-149-5p, mmu-miR-152-3p, mmu-miR-15a-5p, mmu-miR-16-5p, mmu-miR-17-5p,
mmu-miR-181a-5p, mmu-miR-1953, mmu-miR-1958, mmu-miR-1960, mmu-miR-1971, mmu-miR-1981-5p, mmu-miR-19b-3p, mmu-miR-1a-3p, mmu-miR-1b-5p, mmu-miR-200a-3p, mmu-miR-200b-3p, mmu-miR-200c-3p, mmu-miR-206-3p, mmu-miR-20a-5p, mmu-miR-22-3p, mmu-miR-223-3p, mmu-miR-24-3p, mmu-miR-26a-5p, mmu-miR-297a-5p, mmu-miR-297b-3p, mmu-miR-297b-5p, mmu-miR-297c-5p, mmu-miR-298-5p, mmu-miR-301b-3p, mmu-miR-3057-3p,
mmu-miR-3057-5p, mmu-miR-3058-3p, mmu-miR-3072-3p, mmu-miR-3073a-3p, mmu-miR-3082-5p, mmu-miR-3089-5p, mmu-miR-3090-3p, mmu-miR-3097-3p, mmu-miR-30a-5p, mmu-miR-30d-5p, mmu-miR-30e-5p, mmu-miR-3100-5p, mmu-miR-3110-5p, mmu-miR-324-3p, mmu-miR-329-3p, mmu-miR-337-3p, mmu-miR-340-5p, mmu-miR-344b-3p, mmu-miR-344d-3p, mmu-miR-344e-3p, mmu-miR-3473c, mmu-miR-3473d, mmu-miR-3474, mmu-miR-34b-5p, mmu-miR-3572-3p,
mmu-miR-362-3p, mmu-miR-362-5p, mmu-miR-369-3p, mmu-miR-374b-5p, mmu-miR-377-3p, mmu-miR-381-3p, mmu-miR-384-3p, mmu-miR-410-3p, mmu-miR-425-5p, mmu-miR-429-3p, mmu-miR-431-5p, mmu-miR-450b-3p, mmu-miR-451a, mmu-miR-452-5p, mmu-miR-465a-5p, mmu-miR-465b-5p, mmu-miR-465c-5p, mmu-miR-466a-3p, mmu-miR-466a-5p, mmu-miR-466b-3p, mmu-miR-466c-3p, mmu-miR-466d-3p, mmu-miR-466d-5p, mmu-miR-466e-3p, mmu-miR-466e-5p,
mmu-miR-466f-3p, mmu-miR-466i-3p, mmu-miR-466i-5p, mmu-miR-466k, mmu-miR-466l-5p, mmu-miR-466m-3p, mmu-miR-466n-3p, mmu-miR-466o-3p, mmu-miR-466p-3p, mmu-miR-466p-5p, mmu-miR-466q, mmu-miR-467f, mmu-miR-467g, mmu-miR-495-3p, mmu-miR-509-5p, mmu-miR-5098, mmu-miR-5101, mmu-miR-5107-5p, mmu-miR-511-3p, mmu-miR-5113, mmu-miR-5125, mmu-miR-5135, mmu-miR-539-5p, mmu-miR-540-5p, mmu-miR-541-5p,
mmu-miR-582-5p, mmu-miR-665-3p, mmu-miR-669c-3p, mmu-miR-669e-5p, mmu-miR-669f-3p, mmu-miR-669h-3p, mmu-miR-669k-3p, mmu-miR-669m-3p, mmu-miR-672-3p, mmu-miR-674-5p, mmu-miR-675-3p, mmu-miR-694, mmu-miR-6948-5p, mmu-miR-6999-3p, mmu-miR-7053-3p, mmu-miR-706, mmu-miR-717, mmu-miR-743b-5p, mmu-miR-758-3p, mmu-miR-7681-5p, mmu-miR-7a-5p, mmu-miR-7b-5p, mmu-miR-804, mmu-miR-9-5p

microRNA set: dendrite development (GO:0016358)
